Organism: Homo sapiens
Source: ChEA3 tissue library, pancreas
Content: genes co-expressed with the factor in samples of this tissue

Co-expressed genes (300):
POU3F2 SEMA5B GSX2 NEUROD4 HES5 POU3F3 CNTN2 CRB2 PAX3 POU3F4 UNCX NCAN SLC6A5 FGFBP3 DBX1 SOX3 HOXD4 HOXD3 DPYSL5 FAM181A SOX1 VANGL2 NHLH1 LBX1 CELSR2
CAMKV AC009336.19 SALL1 OTP RHBDL3 RP11-325K19.6 NEFL NEUROG1 SDK2 STMN4 MSI1 OR5M3 SLIT1 HOXD1 SCRT2 LRRC4B CNTFR MPPED1 CDKN1C P2RX3 TFAP2B RP11-216N14.5 PHF21B PCDH19 TLCD3B
CECR2 ARK2C FAR2P1 LHX5 TUBB2B IGDCC3 FAM131B FNDC5 NHLH2 NELL2 NRXN3 TLX3 WSB1 GFRA1 RP11-815I9.3 MEGF10 NDNF ZIC1 SPSB4 RCOR2 GFRA3 GPC2 SOX2 PTPRS MEX3B
PRDM13 GALNT16 GPR50 HIF3A ADGRB2 MAGED4 TTYH1 RPRM RP11-179G8.1 FOXN4 MARCKS AC138647.1 FAM171A2 GDF3 C11orf87 BRSK1 HOXC4 CARTPT EVX2 DCX LLGL1 P2RX4 SRRM4 PTCH1 CABP2
LRCH2 PTPRZ1 ROBO3 SRGAP3 BHLHE23 C2CD4C C2orf69P3 JPH4 SOX11 CASKIN1 FOXB1 HES6 SP8 ZMYM3 PPP6R2P1 GREB1 AUTS2 RP11-546B8.6 HOXA4 NEUROG2 NOVA2 SYN3 GOLGA6L9 IGF2 TBC1D26
LCN9 OR8X1P ZFR2 NELL1 GNG3 ELFN1 BTG2 GPM6B PRMT8 FOXI3 B3GAT1 ATP1B2 BCAM LRRC43 CPZ CADM3 CRABP1 SSUH2 BOC RP11-344E13.1 STOX2 NRARP IGDCC4 TTLL9 CXXC4
CHRNA7 PBXIP1 BRSK2 RP11-580J4.1 PPP2R3B IRF2BPL EFS PLD3 PDE6B HOXB1 CLRN1 KCNT2 GPR139 KCNH8 NPAS4 NPW ZFHX4 GOLGA6L4 EPHX3 TMEM178A DENND2A TRAV28 CCDC60 HS6ST2 PCDH11X
TMEM190 ARID3A IER2 HOATZ KCNH6 REM2 SLC7A13 CBARP HSPA2 TMEM132E MYCL RP11-552E4.2 EGR1 PLEKHG4B HIC2 CCDC177 HOXC5 APC2 NARF GTF2IP1 GPR173 PTPRD SLC6A11 VPS37D TMTC1
CARMIL3 WDR86 TMEM231 RRP7BP DNM1P50 DMRT3 RND2 IGFBP2 SOX21 PRKCG GAREM2 F7 ZSCAN10 ITGAD DOT1L KIF19 DCC KDM6B SETD5 PNMA3 JPH3 SOX14 NES SBK1 OVGP1
ASIC4 GRIK3 PHOX2B SKIDA1 NKX1-1 DRAXIN ZNF445 GSTM2 DBX2 NPAP1P3 CPLX3 CROCCP4 ARL10 FAR2P4 BCL7A ATCAY AC009299.5 PRDM14 RBM20 C17orf107 RAX2 TRIM67 CLXN ISLR2 FTCD
OTUD7A ACTN3 CSN1S1 PPP1R2P4 FABP7 NRXN2 CHRNB4 RD3 IRGM RP11-24M17.5 KLF2P1 ILDR2 LRRN1 SKOR1 C16orf82 ARX ACVR2B CCDC136 EVX1 TRPM1 PROC TXNIP ZIC3 CATSPERG MYCN
AIRE AMER2 KCNN1 CCDC27 HS3ST4 TRH TTLL10 LY6H LPO RP11-364B14.3 ARL5C ITPRID1 MAST1 RGS8 MEIS3 ELOCP22 SSPOP BEST4 RFTN1P1 HES4 SHD P3H1 ADRA1A DPPA2 CACNA1I

Transcription factor: RFX4 (regulatory factor X4)
